Organism: Mus musculus
Source: Mouse Genome Informatics, Mammalian Phenotype annotations of single-gene genotypes

Genes whose perturbation gives this phenotype (7):
- Col4a1 (collagen, type IV, alpha 1): Col4a1<Bru>/Col4a1<+>; Col4a1<Raw>/Col4a1<+> PMID:11929848; Col4a1<Svc>/Col4a1<+> PMID:11929848
- Lum (lumican): Lum<tm1Chak>/Lum<tm1Chak> PMID:9606218
- Mut1544: Mut1544/Mut1544<+>
- Proc (protein C): Proc<tm1Fjc>/Proc<tm1Fjc> PMID:9788960
- Pros1 (protein S (alpha)): Pros1<tm1.1Ansc>/Pros1<tm1.1Ansc> PMID:19567881
- Rasa3 (RAS p21 protein activator 3): Rasa3<scat>/Rasa3<scat> PMID:22773809
- Scg5 (secretogranin V): Scg5<tm1Led>/Scg5<tm1Led> PMID:10089884

Phenotype: bruising
an injury to biological tissue in which the capillaries are damaged, allowing blood to seep into the surrounding tissue; it should not be confused with ecchymosis, though the terms are related
Identifier: MP:0009275
Synonyms: bruise; bruises; contusion
Parent terms: is a hematoma
